Organism: Mus musculus
Source: Gene Ontology annotations
Aspect: biological process
Evidence codes: IBA biological aspect of ancestor; IEA electronic annotation; IMP mutant phenotype; ISO sequence orthology; ISS sequence or structural similarity

Genes annotated directly (8):
- Kcnd3 (potassium voltage-gated channel, Shal-related family, member 3): acts upstream of or within, IMP (occurs in cardiac muscle cell) PMID:32109384
- Scn4b (sodium channel, type IV, beta): involved in, IBA; IEA; ISO
- Scn2b (sodium channel, voltage-gated, type II, beta): involved in, IBA; IEA; ISO
- Kcne2 (potassium voltage-gated channel, Isk-related subfamily, gene 2): involved in, ISO
- Cacna2d1 (calcium channel, voltage-dependent, alpha2/delta subunit 1): involved in, ISS; IEA; ISO
- Scn5a (sodium channel, voltage-gated, type V, alpha): involved in, IEA; ISO | acts upstream of or within, IMP (occurs in cardiac muscle cell) PMID:32109384
- Cacna1c (calcium channel, voltage-dependent, L type, alpha 1C subunit): involved in, ISS; ISO
- Scn1b (sodium channel, voltage-gated, type I, beta): involved in, IBA; IEA; ISO

Genes annotated directly: involved in, IEA; ISO (6):
Cacna1d, Kcne1, Kcnj2, Pkp2, Scn1a, Scn3b

Further genes annotated to more specific terms (19):
- Kcnn2 (potassium intermediate/small conductance calcium-activated channel, subfamily N, member 2)
- Ank2 (ankyrin 2, brain)
- Kcne3 (potassium voltage-gated channel, Isk-related subfamily, gene 3)
- Nup155 (nucleoporin 155)
- Kcne5 (potassium voltage-gated channel subfamily E regulatory subunit 5)
- Ryr2 (ryanodine receptor 2, cardiac)
- Dlg1 (discs large MAGUK scaffold protein 1)
- Kcnj8 (potassium inwardly-rectifying channel, subfamily J, member 8)
- Gja5 (gap junction protein, alpha 5)
- Kcnh2 (potassium voltage-gated channel, subfamily H (eag-related), member 2)
- Kcnq1 (potassium voltage-gated channel, subfamily Q, member 1)
- Nedd4l (neural precursor cell expressed, developmentally down-regulated gene 4-like)
- Kcne4 (potassium voltage-gated channel, Isk-related subfamily, gene 4)
- Kcnj5 (potassium inwardly-rectifying channel, subfamily J, member 5)
- Snta1 (syntrophin, acidic 1)
- Kcna5 (potassium voltage-gated channel, shaker-related subfamily, member 5)
- Cacnb2 (calcium channel, voltage-dependent, beta 2 subunit)
- Gpd1l (glycerol-3-phosphate dehydrogenase 1-like)
- Cav3 (caveolin 3)

GO term: cardiac muscle cell action potential involved in contraction
An action potential that occurs in a cardiac muscle cell and is involved in its contraction.
Identifier: GO:0086002
Parent terms: is a cardiac muscle cell action potential; part of cardiac muscle cell contraction
Child terms with annotated genes: ventricular cardiac muscle cell action potential (21); atrial cardiac muscle cell action potential (11)
